GO term: aster
Species: Caenorhabditis elegans
Database: Gene Ontology annotations
Description: An array of microtubules emanating from a spindle pole MTOC that do not connect to kinetochores.
Identifier: GO:0005818
Parent terms: is a intracellular membraneless organelle; is a supramolecular complex; part of spindle
Child terms with annotated genes: astral microtubule (10)
Aspect: cellular component
Evidence codes: IDA direct assay

Genes annotated directly (7):
- gpr-1 (G-protein regulator 1): located in, IDA PMID:14534135
- ooc-5 (Torsin-like protein): located in, IDA PMID:11714689
- gpr-2 (G-protein regulator 2): located in, IDA PMID:14534135
- lis-1 (Lissencephaly-1 homolog): located in, IDA PMID:15331665
- ric-8 (Chaperone ric-8;Synembryn;Synembryn-A): located in, IDA PMID:15498497
- csnk-1 (Casein kinase I gamma): located in, IDA PMID:18694560
- evl-20 (ADP-ribosylation factor-like protein 2): located in, IDA PMID:12015966

Further genes annotated to more specific terms (10):
air-1, cdc-14, dnc-1, ebp-1, maph-9, pph-6, saps-1, tac-1, tpxl-1, zyg-9
